# L-glutamine biosynthetic process

Organism: Rattus norvegicus
Source: Gene Ontology annotations
Aspect: biological process
Evidence codes: IBA biological aspect of ancestor; IEA electronic annotation

The chemical reactions and pathways resulting in the formation of L-glutamine.

Genes annotated directly (1):
- Glul (glutamate-ammonia ligase): involved in, IEA; IBA

Shown not to apply (1):
- Lgsn (lengsin, lens protein with glutamine synthetase domain): involved in, IBA

Identifier: GO:1901704
Synonyms: L-glutamine anabolism; L-glutamine biosynthesis; L-glutamine formation; L-glutamine synthesis
Parent terms: is a L-glutamine metabolic process; is a glutamate family amino acid biosynthetic process
